Gene list: 16265353-SuppTable2
Species: Homo sapiens
Database: Harmonizome dataset GeneSigDB Published Gene Signatures
Study: PMID:16265353
Link: http://genesigdb.org/genesigdb/signaturedetail.jsp?signatureId=16265353-SuppTable2
Set type: PubMedID
Association: gene-PubMedID associations by PubMedID of publication reporting gene signature
Measurement: association by data aggregation

Genes (74):
- DBI (diazepam binding inhibitor, acyl-CoA binding protein)
- TUBA1B (tubulin alpha 1b)
- IARS1 (isoleucyl-tRNA synthetase 1)
- PAICS (phosphoribosylaminoimidazole carboxylase and phosphoribosylaminoimidazolesuccinocarboxamide synthase)
- H2AZ1 (H2A.Z variant histone 1)
- TFRC (transferrin receptor)
- CCT2 (chaperonin containing TCP1 subunit 2)
- JUND (JunD proto-oncogene, AP-1 transcription factor subunit)
- BRD2 (bromodomain containing 2)
- ZC3H15 (zinc finger CCCH-type containing 15)
- AKR1A1 (aldo-keto reductase family 1 member A1)
- STARD7 (StAR related lipid transfer domain containing 7)
- HNRNPAB (heterogeneous nuclear ribonucleoprotein A/B)
- ILF2 (interleukin enhancer binding factor 2)
- TAGLN2 (transgelin 2)
- NOP10 (NOP10 ribonucleoprotein)
- MRPL15 (mitochondrial ribosomal protein L15)
- XPO1 (exportin 1)
- H2AX (H2A.X variant histone)
- MDH1 (malate dehydrogenase 1)
- TUBB4A (tubulin beta 4A class IVa)
- MCM5 (minichromosome maintenance complex component 5)
- KPNB1 (karyopherin subunit beta 1)
- YWHAQ (tyrosine 3-monooxygenase/tryptophan 5-monooxygenase activation protein theta)
- CCT8 (chaperonin containing TCP1 subunit 8)
- PSMB7 (proteasome 20S subunit beta 7)
- ERBB3 (erb-b2 receptor tyrosine kinase 3)
- MAPRE1 (microtubule associated protein RP/EB family member 1)
- PRPF40A (pre-mRNA processing factor 40A)
- CLDN4 (claudin 4)
- RHOQP2 (ras homolog family member Q pseudogene 2)
- HMGN2 (high mobility group nucleosomal binding domain 2)
- PCNA (proliferating cell nuclear antigen)
- CDK4 (cyclin dependent kinase 4)
- RIPOR1 (RHO family interacting cell polarization regulator 1)
- ZNF395 (zinc finger protein 395)
- RBM47 (RNA binding motif protein 47)
- PSMA6 (proteasome 20S subunit alpha 6)
- HNRNPR (heterogeneous nuclear ribonucleoprotein R)
- TUBA1A (tubulin alpha 1a)
- MRPL3 (mitochondrial ribosomal protein L3)
- AHCY (adenosylhomocysteinase)
- SSH3 (slingshot protein phosphatase 3)
- ADA2 (adenosine deaminase 2)
- HYPK (huntingtin interacting protein K)
- POMP (proteasome maturation protein)
- FABP4 (fatty acid binding protein 4)
- VDAC3 (voltage dependent anion channel 3)
- ZNF706 (zinc finger protein 706)
- TYMS (thymidylate synthetase)
- RHOQ (ras homolog family member Q)
- TMEM97 (transmembrane protein 97)
- KPNA2 (karyopherin subunit alpha 2)
- FDFT1 (farnesyl-diphosphate farnesyltransferase 1)
- CNPY2 (canopy FGF signaling regulator 2)
- S100A2 (S100 calcium binding protein A2)
- GNAI2 (G protein subunit alpha i2)
- P4HB (prolyl 4-hydroxylase subunit beta)
- SNRPB (small nuclear ribonucleoprotein polypeptides B and B1)
- PLPP1 (phospholipid phosphatase 1)
- YWHAZ (tyrosine 3-monooxygenase/tryptophan 5-monooxygenase activation protein zeta)
- OPHN1 (oligophrenin 1)
- CSE1L (chromosome segregation 1 like)
- PRDX1 (peroxiredoxin 1)
- MCM3 (minichromosome maintenance complex component 3)
- KRT13 (keratin 13)
- DNAH3 (dynein axonemal heavy chain 3)
- GNL3 (G protein nucleolar 3)
- GPI (glucose-6-phosphate isomerase)
- PTGES3 (prostaglandin E synthase 3)
- TUBB4B (tubulin beta 4B class IVb)
- MIR7-1 (microRNA 7-1)
- HMGB2 (high mobility group box 2)
- JPT2 (Jupiter microtubule associated homolog 2)
